Organism: Gallus gallus
Source: Gene Ontology annotations
Aspect: molecular function
Evidence codes: IBA biological aspect of ancestor; IEA electronic annotation

Genes annotated directly (2):
- SESN2 (sestrin 2): enables, IEA
- SRXN1: enables, IEA; IBA

GO term: sulfiredoxin activity
Catalysis of the reaction: peroxiredoxin-(S-hydroxy-S-oxocysteine) + ATP + 2 R-SH = peroxiredoxin-(S-hydroxycysteine) + ADP + phosphate + R-S-S-R.
Identifier: GO:0032542
Synonyms: peroxiredoxin-(S-hydroxy-S-oxocysteine) reductase activity; sulphiredoxin activity
Parent terms: is a antioxidant activity; is a oxidoreductase activity, acting on a sulfur group of donors
